GO term: glutamate-tRNA(Gln) ligase activity
Species: Macaca mulatta
Database: Gene Ontology annotations
Description: Catalysis of the reaction: tRNA(Glx) + L-glutamate + ATP = glutamyl-tRNA(Glx) + diphosphate + AMP.
Identifier: GO:0050561
Synonyms: glutamate-tRNAGln ligase activity
Parent terms: is a aminoacyl-tRNA ligase activity
Aspect: molecular function
Evidence codes: IEA electronic annotation

Genes annotated directly (1):
- EARS2 (glutamyl-tRNA synthetase 2, mitochondrial): enables, IEA
